X-Linked Mental Retardation with Isolated Growth Hormone Deficiency
Homo sapiens, Rat Genome Database disease ontology annotations

Identifier: DOID:9004048
Synonyms: X-linked mental retardation with growth hormone deficiency
Parent terms: is a isolated growth hormone deficiency; is a X-Linked Intellectual Developmental Disorders
Evidence codes: IAGP association of genotype and phenotype

Genes annotated directly (1):
- SOX3 (SRY-box transcription factor 3): IAGP PMID:12428212
